Cell type: Endothelial cell, Plasma
Species: Homo sapiens
Database: CellMarker 2.0
Cell Ontology: CL:0000115
Papers: A flow cytometric method for characterization of circulating cell-derived microparticles in plasma. Journal of extracellular vesicles 2014 (PMID 24511371)
Tissue: Plasma
Condition: normal

Marker genes (2):
- GP1BA (glycoprotein Ib platelet subunit alpha): experiment (PMID 24511371)
- PECAM1 (platelet and endothelial cell adhesion molecule 1): reported as CD31; experiment (PMID 24511371)
